PMC7519902-439 2020 2188 MOESM1 ESM.docx-0-INSR INSR
Homo sapiens, Enrichr library Rummagene kinases

Study: PMC7519902
Set type: gene sets mined from supplementary tables of open-access papers
Resource: https://rummagene.com/

Genes (49):
CCN4, IRX3, IRX4, ISL1, ISM2, JAG1, JARID2, JPH2, JUP, KANSL1, KAT6B, KCNA5, KCND2, KCND3, KCNE1, KCNE2, KCNE3, KCNE5, KCNH2, KCNJ11, KCNJ2, KCNJ5, KCNJ8, KCNK3, KCNQ1,
KLF10, KLF11, KLHL24, TRIM54, TRIM63, TRPM4, TSFM, TTN, TTR, TXNRD2, UPF3B, VARS2, VCL, VPS13A, WFS1, WT1, XK, ZBTB17, ZDHHC9, ZFHX3, ZFPM2, ZHX3, ZIC3, ZMPSTE24
